MYCN-19796622
Mus musculus, Enrichr library ESCAPE

Study: PMID:19796622
Set type: gene sets from embryonic stem cell studies: binding targets, perturbation responses, interactions and screen hits
Resource: http://www.maayanlab.net/ESCAPE/

Up-regulated or higher (547):
Sox18, 9230110I02Rik, Poc1b, Plce1, Rnf212, Tcam1, Cables1, Prok2, B430119L08Rik, Syce1, Lonrf1, Ric3, Sytl4, 1700028I16Rik, AF529169, Pou4f3, Ndp, Fyttd1, Entpd1, Prrg1, A930037O16Rik, Tmc3, Dusp14, Stag3, Smkr1-ps,
Htr3a, Art4, Slc6a15, Pkd2l1, Adamts19, Gata6, Cyp1b1, Gm5577, Inka1, Sult1a1, Fancf, Gpx6, Smim30, C77681, Tex15, Il1rl2, Runx1, Mllt11, Lcp2, Tbc1d4, Cxcl5, Zfp59, H2-M10.1, Mipol1, 9030201C23Rik,
Calml3, Cimap3, Trpc3, Sycp2, Krt28, Dstyk, Sycp1-ps1, Oas1h, Per2, Ephx3, Tsx, Gabrr1, Hdx, 1700126G02Rik, Fam110c, Zfp334, Zfx, Iglc3, Bhlhe40, Synpr, Cfap77, Lypd1, Cyp2r1, Htr5b, BC048679,
Syce2, Insig1, Rufy2, Twist2, Txndc17, Zdhhc14, Cdh15, AU015228, Ffar2, Pdgfc, Or14a258, Calhm6, Fkbp11, Dleu7, Wnt16, Or2ag2b, Hsbp1l1, 1700014B07Rik, Tgfbr2, Bmp6, Zfp493, Hbb-bh1, Ms4a4b, Dnal1, Slc44a1,
Ctsc, Lemd1, Plet1, Nfe2l3, Abhd13, Ccdc125, Naip2, Boc, Gpr137c, Or56b1b, Spmip4, Piwil2, Hlf, Slco4c1, Mei1, Spata31d1e, Rps6kl1, Glyctk, Ccn5, Cfap144, Fut2b, Pla2g12b, 5330439M10Rik, Adamts18, Lrrc63,
Pramel7, Crygn, Sytl3, Usp2, 2810403D21Rik, Lfng, Taf7l, Fbxw13, Mospd1, Ubtfl1, Tef, Zfp113, Kpna7, Stra8, Tspan5, Cidec, Cxcl11, Or1j13, Kl, Rbm46, Defb30, 1700001L05Rik, Tcte2, Slc5a4a, Or14a260,
Fam169b, Foxa2, 1700010I14Rik, Ctcflos, LOC631195, A430057M04Rik, Thoc5, Hoxb5, Ung, 9030625G05Rik, Nkx2-4, 1700013G24Rik, Acyp2, Socs4, Frk, Tnni3k, Ptger2, Lefty2, Grhl1, 4933405L10Rik, Zfp518a, Plac8, Pou3f2, BC002230, Neto2,
Lef1, Clstn2, Nlrp14, Plaat1, Nefh, Abcg1, Sh3pxd2a, Jhy, Smcr8, Nxf2, Dcun1d4, Gpr142, 4931440P22Rik, Rnf223, Ndufa3, 9130008F23Rik, Nyx, Crebrf, Foxj3, Gjd2, Ntrk2, 4930444P10Rik, Trim72, Fam246a, Mfrp,
Osbpl8, Hesx1, Rab33a, Sack1b, Tns4, Elapor2, Slc7a6, 4933407I18Rik, 1700001K23Rik, 6030442E23Rik, Trim61, Mov10l1, Tbcel, Pax3, Mysm1, Gm10010, Slc25a32, Fut9, Vmn1r53, Uts2, Bmp8b, Zfp583, Ppp1r3d, Pstpip2, Upk3bl,
Nxpe4, Bdkrb2, Klhl35, Rnf182, Cpne8, Sacm1l, 4833419E13Rik, Tshb, Slc51a, Wnt7b, Ca12, 2310065F04Rik, Tktl2, BC021891, Mnx1, Nkx3-1, Plbd1, Mos, Nol8, Zfp939, Efna3, Mbnl3, Lrrtm2, Kcnip2, Syt4,
Prr19, Slc45a2, 1700011B04Rik, Defb13, Heatr3, 4732471J01Rik, Cimip3, Opn3, Mobp, Dlx2, AI314180, B630019K06Rik, Cpeb1, Rnf43, Susd1, Cttnbp2, Dusp2, Nnmt, Slfn10, Dhrs2, Tafa4, Tinagl1, Itgb3bp, Liat1, Gprasp3,
Pirt, GM667, Mybpc1, Rundc3b, Has3, Mpzl3, Eva1a, Defb42, Gt(ROSA)26Sor, 5033430I15Rik, Tspan8, 1700123M08Rik, Derl3, Sycp1, Ptpre, Ido1, Mt4, BC016423, 2410124H12Rik, Ammecr1, Adgrg2, Prss47, Slc23a4, Sorbs2, Galntl5,
Rasgrf2, Smyd1, Ep300, Hoxc10, Jmy, Zfp786, Nppb, GM6920, Igsf11, Dnajb9, Casp7, Tril, Lancl3, Iqcf5, A930017M01Rik, Npy4r, Nr1d2, Maml3, BC065403, Ccne2, Sgms2, Ddah1, Hormad1, Papolb, Boll,
Chchd2l2, Pigw, Kbtbd13, Ngp, Scg5, Krt16, Rab20, 2610300M13Rik, Krtdap, Zbtb33, Gm5086, Nlrp6, Herc6, Meig1, Dazl, Ctsk, Or13c7e, Akap6, Mbnl1, Zfpm2, Naaa, Terb1, 4921524J17Rik, Prdm16, Dmrta1,
Arsb, Lrp3, Dydc2, Alox8, Rnf180, Slc5a8, 4930519G04Rik, Nefm, Lim2, Frmd3, A630034I12Rik, Dnase1, Spata22, Uba2, Hecw1, Or5b117, Tcf23, Vcpkmt, Gpr20, Mpzl2, Rnf227, Cdkl4, Slc6a16, Dock4, Ascl2,
Oas1d, Elavl2, Fkbp6, Galnt16, Cfap91, Kcns1, Mcmdc2, Tacstd2, Frrs1l, Kcnq2, Tm4sf5, Caln1, Or2y1b, Mgl2, 5830428M24Rik, Zyg11a, Rapgef4, AW011956, Pck1, BC051019, Nr1d1, Wnt3a, Or1x2, Lgals12, Myom2,
Lama2, BC049715, Mtfp1, Pla2g5, Cabp1, Fabp5, Esx1, Slc25a53, Figla, Ube2b, Adam11, Adamts1, Nherf4, C2cd4a, Hectd2, Zfp781a, Tlx3, Bbof1, Cdx1, V1RA3, Crygb, C230037E05RIK, Tmem132d, LOC666849, Mesp1,
Rims1, Dnajc6, Kctd8, Saa2, Adad2, Macc1, Ptcra, Platr25, Etv2, Cacnb2, Adam4, Gm266, Flicr, Gpr21, Magec2, Tmprss7, Higd1c, Dchs1, Sox30, Rel, Efcab7, Elovl3, Lefty1, Syndig1, LOC14210,
Cd209b, Dbhos, Stk10, Icam2, Fam50b, Gm12250, Tcl1, Apba1, Hoxd1, 4930504C09Rik, Dlx1as, 1810059H22Rik, Mkx, Neurl3, Bcl2l2, Armc2, Paqr9, BC049352, Serpinb10, Klhl10, Cd37, Plac1, Paqr5, Tmed5, D830016K09Rik,
Asb16, Usp43, 2810455O05Rik, Taar4, Il24, 1700034H15Rik, Obi1, Akr1cl, Bmpr1b, Ube2ql1, Ighd2-4, Sgo2b, Aqp9, Slc16a1, Mlc1, 1110032F04Rik, Cartpt, Trim67, Cacng6, Esrrg, AI747448, Tasor, Actg-ps1, Cdk15, 9830144P21Rik,
Tm9sf5, Lgalsl, Ctla2a, Gjb1, Prom1, Ggt5, Rgs20, Sycp3, Gal3st1, Mfsd2a, Sprr4, Syt14, Kif6, Xist, Tfpi2, Slc25a31, Ermap, Tnfaip6, Tmem252, Vmn1r239-ps, Hsf5, D030028A08Rik, Lrfn2, Ston1, Prdm13,
2310030G06Rik, Samd4, Rbm3os, Dpy19l1, C77484, Ciart, AB041803, Zfp933, Tgfb2, Afp, Bnc1, Slf1, Rec114, Sprn, Tsga8, Tnfrsf22, Gprin2, Phlpp1, BC016579, 3110045C21Rik, Hbq1a, Dlx4

Down-regulated or lower (672):
Gm12866, Hapln1, Gsdmd, Nxph1, D15Ertd509e, Creb3l3, 4930458D05Rik, Zfp422-ps, Gm5590, 4930484I04Rik, EG665871, LOC105246914, Ighv3-5, Or8h8, Xaf1, Or8g28, 4930594M22Rik, Igkc, Tfap2d, D13Ertd42e, Cldn20, Mc2r, Cntn5, C730014E05Rik, EG625445,
Cps1, Scn2a, 4930432E11Rik, RP23-433P19.11, Miip, Stat5a, Mfap2, Ryr3, Or51af1, A430048G15Rik, Or5w20, Gm6480, Gm10760, 4931430N09Rik, Gng4, 6430548M08Rik, Snord3a, Fbp1, Pinlyp, 5730419F03Rik, Or12j3, 4933414I15Rik, GM1354, Ang, BC018465,
H2-M10.4, Me3, Trpm3, Arhgap31, Slc6a17, Zcchc13, Ang2, Alas2, H2bc22, Ssty2, Or1n1, GM1726, Gxylt2, Rgs5, Ccl17, Or6b3, Gm4166, 4930558J18Rik, Arl4d, Cplx4, 9430078G10Rik, 4930556I23Rik, Or13d1, 4933405D12Rik, Crygc,
Alpk3, Bmal1, 4930579C12Rik, Or6c203, D230022J07Rik, Cfap65, Rnase13, Lsmem1, 1700006J14Rik, A930015D03Rik, Or5p58, Nrxn3, Klk1b4, Lcn10, Duox2, Pnliprp2, Nsg2, Fam3d, Vmn1r212, Cdc42bpa, LOC432754, Ighv1-72, Igkv1-135, Prss29, Micall2,
Pcdhb12, Igkv4-63, 2210408F21Rik, Ikzf2, Etohi8, Sostdc1, Casp4, Or6c216, Aldh8a1, Dlg2, Ano1, Lrrc18, Cpa5, Wdr64, Rpl10a-ps2, Ccl19, Slc2a4, Olig3, Adam6b, Evx1, Zfp784, 1700023G08Rik, Tat, Vmn1r23, EG328082,
A730045E13Rik, Xlr4c, Flg, Sash3, Smr3a, Cldn3, 4930578N18Rik, Pcdh15, Daam2, Or51ab3, Zhx1, Igkv4-90, Gata3, 2700033N17Rik, Nrg2, 1110036E04Rik, Ugt2b34, Rnf186, 4930485G23Rik, Slc25a18, C230012O17Rik, Wnt5a, 1500015L24Rik, Gys2, Dnajb8,
Chrm1, Gm6419, Ccr6, EG619965, Duxf3, Slc10a1, Milr1, Inca1, 4933438K21Rik, Defa29, Igkv4-57, Igkv4-69, Rnf112, EG628561, Hoxb8, LOC434624, Trim55, 4930461L14Rik, Fpr2, Pax7, LOC386392, A330023F24Rik, Rfpl4b, Barx2, Or1f19,
Insl5, Oog2, Htr1d, 1700024B18Rik, A930018O16Rik, 9530019H20Rik, Tcp10a, Fam219aos, Mmp16, Akain1, Eif4g3, Slc22a16, Dnah17, Prm2, Defa17, E430024C06RIK, 4930428D20Rik, Or4k15b, Or5an6, Kif26a, A730075L09Rik, Vmn2r30, 1700012E03Rik, 1700003E24Rik, Zfp973,
Vpreb1b, Ighv1-80, Adam34, Igfbp1, B830008J18RIK, Tssk5, Or6b1, Lgr6, Hoxc12, Flna, Dnah8, Gdnf, Erln, Tfap2b, Vmn1r-ps103, Ranbp3l, Taar2, Shd, Trappc9, Cdk5r2, D1Ertd646e, Cyp3a11, Cd44, Gm5409, B430209F14Rik,
Or8g34, 1110008E08Rik, Dlx6, Cyp26a1, BC107364, 1700030M09Rik, Kif28, Arhgap33, Dnah6, 0610005C13Rik, Galnt5, Trim15, Or4d11, Or4c120, Gpr6, Psg19, Ntng1, Pcdhb21, LOC665918, Or5p69, Tex13b, A730098A19Rik, Sp2, 4731417B20Rik, Pnma5,
9330209N08Rik, Pcdhac1, Grb14, Slc68a2, H2-D1, C030010C08Rik, Prss37, 4930412F09Rik, Alox12b, Or7e165, Or6n2, Gabrr3, ABPA, Tnc, 9530059O14Rik, Phxr5, B230209E15Rik, Igkv4-57-1, Alx1, 6430553K19Rik, Or3a10, D930032P07Rik, Magee2, Or5w18, S100a7l2,
Vmn1r148, A630001O12Rik, Krt23, Kif27, 4930402C01Rik, Ferd3l, Prm3, C81436, Oprk1, A130038J17Rik, AW011738, Scml4, Pla2r1, 2810403G07Rik, Aire, Rarb, Pou6f2, Slx, Cldn34c1, LOC629091, Irs3, Adam23, Ubap1l, Amer3, Hoxd11,
Arhgap27os2, 4933432G23Rik, Lce1g, Defa4, 4930555A03Rik, Atp13a4, Garin5a, 4930532I03Rik, Igkv1-131, Stxbp5l, Bhlha15, Pramel3c, Itga7, Scaf1, 4930556M19Rik, Or10al4, Cldn23, Tcf21, LOC380994, BC006965, Tuba3b, Ptpn5, Coxfa4l2, Dtd1, Gm6521,
Obox3, Ankk1, Nlrp1c-ps, 1700019M22Rik, Zan, Slc28a1, B020011L13Rik, Adgrg6, 9330162G02Rik, Rnf148, H2az2, Hk1os, Sema3a, Ccdc34os, C1ql4, Gm5606, 1200015M12Rik, Stxbp3-ps, Mtnr1b, 4930430O22Rik, D4Ertd681e, Itgb2, Rtp3, Cfap46, Ssty1,
Spaca7, D10Ertd638e, A530065N20Rik, Tmem273, 5031438A03Rik, Gm6999, Ms4a18, C030014I23Rik, Rps2-ps5, Obox1, Mptx1, Gm5118, Noxa1, Stfa2, Tinf2, Kcnc2, Pou3f3, Ifna16, Gpr161, Or12e10, Tnmd, Myoc, Styxl1, Igkv4-68, 1700024F20Rik,
BC049265, Ephb6, Smim45, 4930401B06Rik, Zp2, Pisrt1, Zim1, Angptl8, LOC56304, Ighv1-69, Rtl8c, Tmem178b, Crocc2, Clca1, Htr1f, 1700101G07RIK, Nctc1, Pdha2, Vldlr, Or5p51, Syn3, Cacna1s, Sult1b1, Gm38416, Hoxb1,
Gas2l2, LOC100038746, Csprs, 9930038B18Rik, Fah, C87679, Ly6h, Pisd-ps2, Cmklr1, Ano5, Pdzrn4, C230057M02Rik, Hspg2, Nckap1, Myocd, Pkhd1, 5430402P08Rik, 3110004A20Rik, Erv3, Wfdc6a, 1700097N02Rik, Stpg3, Asb17os, Cntd1, Prr9,
A430042E23Rik, Or2y13, LOC639968, Khdc1c, Celf5, Slc14a2, Hnf1a, Tbc1d21, Ercc4, Papss2, Gbp5, CLCA4, Pax2, Vmn1r30, Hoxa2, Slc9a2, Sptb, S100b, Rtf1, Airn, Cblif, P2rx2, Ceacam5, Sgca, Cyp3a41b,
Pard3, Mbd6, Mug7-ps, Defa23, Ctla2b, H2bc15, BC035947, Serping1, 2200001K16Rik, Speer4c1, Or4c108, Oxt, C230088H06Rik, Itpr2, Ntn1, Orly, Nkx6-3, Or8g4, 4930588G17Rik, Cfap410, 1700009N14Rik, Prap1, Hsd17b2, Emp1, Bcl2a1c,
Ifld5, Vmn2r43, Ccl7, Syt10, C1qa, Eldr, Rab37, Gucy2c, Or2t45, Krtap21-1, LOC677600, Evx2, Ugt1a5, D4Ertd804e, Gm6684, Rcor3, Zc3h12a, BC037039, Cntn1, Btf3-ps5, Or1n2, Prph, Serpina11, Abca6, Gvin1,
Gdpd5, Stard6, Gm15850, Igkv4-86, 3110099E03Rik, F830104G03Rik, G430049J08Rik, Mbd5, Vmn2r63, Vwa5b1, Arsi, Semp2l1, 4933435F18Rik, Hoxc9, Gm5301, Gbp8, Twnk, Slitrk3, Rapgef3, Trim68, Cbln4, D930007N19Rik, Cimap1a, Acta1, Aox3,
Adamts5, G6pc1, Gata3un, Leat1, A430010J10Rik, 4930579M01Rik, 4932429P19Rik, Lhx6, GM6617, Tas2r110, Btg1b, Gm5820, Speer5-ps1, EG666692, GM9338, LOC270362, Cstad, Tmcc3, Tnfrsf8, 9330132A10Rik, Xcr1, Slc6a12, LOC382131, Cldn15, Or4b12,
4930421P05Rik, 6720467L15RIK, Fbxw14, Amelx, 1700120K04Rik, GM9422, Atp2a3, Slc6a5, Cd22, LOC665276, Prmt8, 1700108N06Rik, Zfy2, Reg3b, Cyp4a30b, Adamts16, Defa6, 9330159N05Rik, Cdkn1c, Il36b, Krtap3-2, Gm8437, Slc38a3, Dlx6os2, A630072L19Rik,
Klk1b22, 1700100L14Rik, Defa3, Or10a5, S100g, Rimbp2, Tnfaip8l1, Vmn1r33, CYPT8, Fabp12, Kifc1, Hba-x, Ebf1, Gm5258, Fga, EG640613, Speer8-ps1, Gm7932, 1700008H02Rik, Gfra3, EG625670, Sall3, Or13a24, BC051070, Ca9,
E330033J05Rik, Myl9, Tubal3, Ankrd22, Nr1h2, Tmem92, A930024E05Rik, Cdhr2, Scn1b, Gabrp, C630004L07Rik, Ptprtos, Cylc2, Or6d12, Kcnmb2, Gimap7, Spns3, Or1i2, Grin2d, 1700084P21Rik, 9230111E07Rik, 9930035N15RIK, Cst11, Tmem171, TPT1P,
Mroh2b, Miox, Npvf, Angptl3, Vmn1r24, GM1358, Rpsa, Izumo4, Hoxb5os, Or8d6, Timd2, Lrg1, Slc34a2, EG629441, LOC674794, Tmem106a, Gm5619, Frmd4a, Cilp, Ermn, Gm9918, Otor, Pcdha6, Ppara, Pbx1,
Nfatc4, Or51k7, Syt6, Trim3, Ptn, Cxcl12, 1700016D18Rik, AV226208, Ces5a, Aldoart2, Snph, Or52m2, A230006K03Rik, Or52n5, Hoxaas2, 1700022F17Rik, Or13a19, Defa1, 4930458A03Rik, 5430431A17Rik, Gm1627, Myo15a
